Castor canadensis: curated Gene Ontology annotations
Source: UniProt-GOA
Evidence codes: EXP inferred from experiment; IDA direct assay; IMP mutant phenotype; ISS sequence or structural similarity

chromatin (cellular component, GO:0000785)
- SIRT6 (NAD-dependent protein deacylase sirtuin-6): located in, ISS

chromosome (cellular component, GO:0005694)
- SIRT6: located in, ISS

endoplasmic reticulum (cellular component, GO:0005783)
- SIRT6: located in, ISS; is active in, ISS

extracellular region (cellular component, GO:0005576)
- APOA1 (Apolipoprotein A-I): located in, ISS

nucleus (cellular component, GO:0005634)
- SIRT6: located in, ISS; is active in, ISS

DNA damage sensor activity (molecular function, GO:0140612)
- SIRT6: enables, ISS

NAD+-protein-arginine ADP-ribosyltransferase activity (molecular function, GO:0106274)
- SIRT6: enables, ISS

NAD+-protein-lysine ADP-ribosyltransferase activity (molecular function, GO:0140804)
- SIRT6: enables, ISS

NAD-dependent protein demyristoylase activity (molecular function, GO:0140773)
- SIRT6: enables, ISS

NAD-dependent protein depalmitoylase activity (molecular function, GO:0140774)
- SIRT6: enables, ISS

NAD-dependent protein lysine deacetylase activity (molecular function, GO:0034979)
- SIRT6: enables, EXP PMID:31002797; enables, ISS

TORC2 complex binding (molecular function, GO:1904841)
- SIRT6: enables, ISS

chromatin DNA binding (molecular function, GO:0031490)
- SIRT6: enables, ISS

damaged DNA binding (molecular function, GO:0003684)
- SIRT6: enables, ISS

histone H3K18 deacetylase activity, NAD-dependent (molecular function, GO:0097372)
- SIRT6: enables, IMP PMID:31002797

histone H3K56 deacetylase activity, NAD-dependent (molecular function, GO:0140765)
- SIRT6: enables, IDA PMID:31002797

histone H3K9 deacetylase activity, NAD-dependent (molecular function, GO:0046969)
- SIRT6: enables, IMP PMID:31002797

nucleosome binding (molecular function, GO:0031491)
- SIRT6: enables, ISS

protein homodimerization activity (molecular function, GO:0042803)
- APOA1: enables, ISS
- SIRT6: enables, ISS

cardiac muscle cell differentiation (biological process, GO:0055007)
- SIRT6: involved in, ISS

circadian regulation of gene expression (biological process, GO:0032922)
- SIRT6: involved in, ISS

determination of adult lifespan (biological process, GO:0008340)
- SIRT6: involved in, IMP PMID:31002797

double-strand break repair (biological process, GO:0006302)
- SIRT6: involved in, ISS

ketone biosynthetic process (biological process, GO:0042181)
- SIRT6: involved in, ISS

negative regulation of gluconeogenesis (biological process, GO:0045721)
- SIRT6: involved in, ISS

negative regulation of glycolytic process (biological process, GO:0045820)
- SIRT6: involved in, ISS

negative regulation of protein import into nucleus (biological process, GO:0042308)
- SIRT6: involved in, ISS

negative regulation of transcription by RNA polymerase II (biological process, GO:0000122)
- SIRT6: involved in, ISS

negative regulation of transcription elongation by RNA polymerase II (biological process, GO:0034244)
- SIRT6: involved in, ISS

pericentric heterochromatin formation (biological process, GO:0031508)
- SIRT6: involved in, ISS

positive regulation of cold-induced thermogenesis (biological process, GO:0120162)
- SIRT6: involved in, ISS

positive regulation of double-strand break repair (biological process, GO:2000781)
- SIRT6: involved in, IMP PMID:31002797; involved in, ISS

positive regulation of fat cell differentiation (biological process, GO:0045600)
- SIRT6: involved in, ISS

positive regulation of insulin secretion (biological process, GO:0032024)
- SIRT6: involved in, ISS

positive regulation of protein export from nucleus (biological process, GO:0046827)
- SIRT6: involved in, ISS

positive regulation of protein localization to chromatin (biological process, GO:0120187)
- SIRT6: involved in, ISS

positive regulation of stem cell differentiation (biological process, GO:2000738)
- SIRT6: involved in, ISS

protein delipidation (biological process, GO:0051697)
- SIRT6: involved in, ISS

protein destabilization (biological process, GO:0031648)
- SIRT6: involved in, ISS

regulation of circadian rhythm (biological process, GO:0042752)
- SIRT6: involved in, ISS

regulation of double-strand break repair via homologous recombination (biological process, GO:0010569)
- SIRT6: involved in, ISS

regulation of lipid catabolic process (biological process, GO:0050994)
- SIRT6: involved in, ISS

regulation of lipid metabolic process (biological process, GO:0019216)
- SIRT6: involved in, ISS

transposable element silencing (biological process, GO:0010526)
- SIRT6: involved in, ISS
